Gene set: PMC6547541-13059 2019 1713 MOESM2 ESM.xlsx-PageRank DN-Unnamed 99
Species: Homo sapiens
Database: Enrichr library Rummagene signatures
Study: PMC6547541
Set type: gene sets mined from supplementary tables of open-access papers
Resource: https://rummagene.com/

Labelled down (14):
MNT NFE2L3 NFKBIB PIWIL2 PLA2G10 SIRT6 SOX8 TNFRSF1B TRADD WWC1 ZBED6 ZNF213 ZNF524 ZSCAN21
